# premature spermatocyte germ cell differentiation

Organism: Caenorhabditis elegans
Source: WormBase phenotype annotations

Unspecialized male germ cells (spermatocytes) prematurely acquire the specialized properties of functional sperm.

Genes whose perturbation gives this phenotype (2):
- sel-8 (Protein lag-3): (RNAi) WBPaper00004207
- glp-1 (glp-1/Notch intracellular domain): (allele) WBPaper00001007

Identifier: WBPhenotype:0001097
Parent terms: is a spermatogenesis variant
